Gene list: PMC8006316-Table 3.xlsx-Mock Vs Oro 50Most UP-gene Name
Species: Homo sapiens
Database: Enrichr library Rummagene signatures
Study: PMC8006316
Set type: gene sets mined from supplementary tables of open-access papers
Resource: https://rummagene.com/

Labelled up (38):
CCNA2 CDC45 CENPM CENPW EXO1 H2AC20 H2AC4 H2AC7 H2AC8 H2AZ1 H2BC11 H2BC13 H2BC5 H3C13 H3C14 H3C15 H3C2 H4C1 H4C11 H4C12 H4C13 H4C14 H4C15 H4C16 H4C2
H4C3 H4C4 H4C5 H4C6 H4C8 H4C9 HAUS8 HJURP MCM2 ORC6 PCNA PKMYT1 SPC25
